Organism: Danio rerio
Source: FishEnrichr library GO Biological Process GeneRIF Predicted zscore
Set type: genes predicted for the term from their co-expression with genes already linked to it

Genes (89):
- aldh1l1 (aldehyde dehydrogenase 1 family, member L1)
- apela (apelin receptor early endogenous ligand)
- aqp3a (aquaporin 3a)
- asb11 (ankyrin repeat and SOCS box containing 11)
- aurka (aurora kinase A)
- bmp2b (bone morphogenetic protein 2b)
- brd2a (bromodomain containing 2a)
- cat (catalase)
- ccnd1 (cyclin D1)
- ccne1 (cyclin E1)
- cd2ap (CD2 associated protein)
- cdc25b (cell division cycle 25B)
- cdh1 (cadherin 1, type 1, E-cadherin (epithelial))
- cdk9 (cyclin dependent kinase 9)
- cdt1 (chromatin licensing and DNA replication factor 1)
- cfap298 (cilia and flagella associated protein 298)
- cfl1l (cofilin 1 (non-muscle), like)
- cldnb (claudin b)
- cnot8 (CCR4-NOT transcription complex, subunit 8)
- creb3l2 (cAMP responsive element binding protein 3 like 2)
- cxadr (CXADR cell adhesion molecule)
- cxcr4a (C-X-C motif chemokine receptor 4a)
- ddx39ab (DExD-box helicase 39Ab)
- dio1 (iodothyronine deiodinase 1)
- dkc1 (dyskerin pseudouridine synthase 1)
- dtl (denticleless E3 ubiquitin protein ligase adapter)
- dvl2 (dishevelled segment polarity protein 2)
- eepd1 (endonuclease/exonuclease/phosphatase family domain containing 1)
- eif4ebp3l (eukaryotic translation initiation factor 4E binding protein 3, like)
- epcam (epithelial cell adhesion molecule)
- ezh2 (enhancer of zeste 2 polycomb repressive complex 2 subunit)
- fbl (fibrillarin rRNA 2'-O-methyltransferase)
- fgf10a (fibroblast growth factor 10a)
- fgf10b (fibroblast growth factor 10b)
- foxh1 (forkhead box H1)
- foxo1a (forkhead box O1 a)
- fscn2b (fascin actin-bundling protein 2, retinal b)
- gdf3 (growth differentiation factor 3)
- gfi1aa (growth factor independent 1A transcription repressor a)
- her7 (hairy and enhancer of split related-7)
- hmgcs1 (3-hydroxy-3-methylglutaryl-CoA synthase 1 (soluble))
- id1 (inhibitor of DNA binding 1, HLH protein)
- ism1 (isthmin 1)
- jupa (junction plakoglobin a)
- kcng4b (potassium voltage-gated channel modifier subfamily G member 4b)
- kremen1 (kringle containing transmembrane protein 1)
- leg1.1 (liver-enriched gene 1, tandem duplicate 1)
- leg1.2 (liver-enriched gene 1, tandem duplicate 2)
- lmo7b (LIM domain 7b)
- mapk14a (mitogen-activated protein kinase 14a)
- myo6b (myosin VIb)
- naa10 (N-alpha-acetyltransferase 10, NatA catalytic subuni)
- nipblb (NIPBL cohesin loading factor b)
- nop10 (NOP10 ribonucleoprotein homolog (yeast))
- osbpl2b (oxysterol binding protein-like 2b)
- otol1a (otolin 1a)
- pax7a (paired box 7a)
- pcsk5a (proprotein convertase subtilisin/kexin type 5a)
- pip5k1aa (phosphatidylinositol-4-phosphate 5-kinase, type I, alpha, a)
- plrg1 (pleiotropic regulator 1)
- pou5f3 (POU domain, class 5, transcription factor 3)
- prmt6 (protein arginine methyltransferase 6)
- ptgdsb.1 (prostaglandin D2 synthase b, tandem duplicate 1)
- rac1a (Rac family small GTPase 1a)
- rbm24a (RNA binding motif protein 24a)
- runx2b (RUNX family transcription factor 2b)
- ryk (receptor like tyrosine kinase)
- s100s (S100 calcium binding protein S)
- shbg (sex hormone-binding globulin)
- slc17a8 (solute carrier family 17 member 8)
- slc43a1a (solute carrier family 43 member 1a)
- snai1a (snail family zinc finger 1a)
- snu13b (SNU13 homolog, small nuclear ribonucleoprotein b (U4/U6.U5))
- snw1 (SNW domain containing 1)
- sox19a (SRY-box transcription factor 19a)
- sox3 (SRY-box transcription factor 3)
- stm (starmaker)
- szl (sizzled)
- tbp (TATA box binding protein)
- tbx16 (T-box transcription factor 16)
- tjp3 (tight junction protein 3)
- tmprss4a (transmembrane serine protease 4a)
- tor1 (torsin family 1)
- tp63 (tumor protein p63)
- unga (uracil DNA glycosylase a)
- ush1c (Usher syndrome 1C)
- vgll4l (vestigial like 4 like)
- vox (ventral homeobox)
- vrtn (vertebrae development associated)

Gene list: lateral semicircular canal development (GO:0060875)
